# memory T cell differentiation

Organism: Rattus norvegicus
Source: Gene Ontology annotations
Aspect: biological process
Evidence codes: ISO sequence orthology

The process in which a newly activated T cell acquires specialized features of a memory T cell.

Genes annotated directly (1):
- Tsc1 (TSC complex subunit 1): acts upstream of or within, ISO

Identifier: GO:0043379
Synonyms: memory T lymphocyte differentiation; memory T-cell differentiation; memory T-lymphocyte differentiation
Parent terms: is a T cell differentiation involved in immune response; is a immunological memory formation process
